GO term: response to stilbenoid
Species: Rattus norvegicus
Database: Gene Ontology annotations
Description: Any process that results in a change in state or activity of a cell or an organism (in terms of movement, secretion, enzyme production, gene expression, etc.) as a result of exposure to a stilbenoid. Stilbenoids are secondary products of heartwood formation in trees that can act as phytoalexins. Stilbenoids are hydroxylated derivatives of stilbene. They belong to the family of phenylpropanoids and share most of their biosynthesis pathway with chalcones.
Identifier: GO:0035634
Parent terms: is a response to chemical
Child terms with annotated genes: response to resveratrol (16)
Aspect: biological process
Evidence codes: IEA electronic annotation; IEP expression pattern; ISO sequence orthology

Genes annotated directly (3):
- Apoa4 (apolipoprotein A4): involved in, IEA; ISO
- Il1b (interleukin 1 beta): involved in, IEP PMID:23211629
- Slco1a1 (solute carrier organic anion transporter family, member 1a1): involved in, IEA

Genes annotated directly: involved in, ISO (15):
Cd36l1, Cd36, Fgl1, Ifit3, Hba-a1, Ly6d, Slc22a7, Hba-a2, Cidea, Gsta5, Cyp2a3, Usp18, LOC134486712, Gsta2, Idi1

Further genes annotated to more specific terms (16):
- Rdh16 (retinol dehydrogenase 16)
- Hspd1 (heat shock protein family D (Hsp60) member 1)
- Ppargc1a (PPARG coactivator 1 alpha)
- Akr1c14 (aldo-keto reductase family 1, member C14)
- Kcnj11 (potassium inwardly-rectifying channel, subfamily J, member 11)
- Ptges (prostaglandin E synthase)
- Srd5a1 (steroid 5 alpha-reductase 1)
- Atp5f1d (ATP synthase F1 subunit delta)
- Kcnj8 (potassium inwardly-rectifying channel, subfamily J, member 8)
- Aldh2 (aldehyde dehydrogenase 2 family member)
- G6pc1 (glucose-6-phosphatase catalytic subunit 1)
- Sirt1 (sirtuin 1)
- Serpine1 (serpin family E member 1)
- Tnf (tumor necrosis factor)
- Il6 (interleukin 6)
- Insr (insulin receptor)
